mitotic metaphase chromosome recapture
Aspergillus nidulans FGSC A4, Gene Ontology annotations

A mechanism to recapture 'lost' chromosomes (chromosomes which have become detached from the spindle) during metaphase of mitotic chromosome segregation. Chromosomes with unattached kinetochores are migrated along (non polar) spindle microtubules to the mitotic spindle pole body by a combination of microtubule depolymerisation and 'kinetochore sliding' (migration of the chromosome along the microtubule). The chromosome subsequently migrates along the polar spindle microtubule to the metaphase plate.

Identifier: GO:1990942
Synonyms: kinetochore retrieval; metaphase chromosome retrieval to the spindle pole body; microtubule sliding involved in kinetochore retrieval; microtubule sliding involved in metaphase chromosome retrieval to the spindle pole body; microtubule sliding involved in sister kinetochore recapture; sister kinetochore recapture
Parent terms: is a chromosome localization; part of mitotic metaphase chromosome alignment
Aspect: biological process
Evidence codes: IEA electronic annotation

Genes annotated directly (1):
- klpA: involved in, IEA
